Organism: Homo sapiens
Source: Harmonizome dataset DisGeNET Gene-Disease Associations
Set type: disease
Association: gene-disease associations curated from genetic association studies
Measurement: genetic association by data aggregation from genome-wide association and other genetic association studies

Genes (17):
AFF3, CKAP4, DLX5, DLX6, DYNC1I1, EPS15L1, FGD1, GLI2, HOXD13, LMNA, OCM, PTHLH, RPE65, SALL4, SEM1, TP63, UVRAG

Gene set: Congenital Foot Deformity
Link: https://www.disgenet.org/browser/0/1/0/C0016508
